Choloepus hoffmanni: curated Gene Ontology annotations
Source: UniProt-GOA
Evidence codes: ISS sequence or structural similarity

cytoplasm (cellular component, GO:0005737)
- CRYAA (Alpha-crystallin A chain): located in, ISS

nucleus (cellular component, GO:0005634)
- CRYAA: located in, ISS
